Organism: Dictyostelium discoideum
Source: Gene Ontology annotations
Aspect: molecular function
Evidence codes: IBA biological aspect of ancestor; ISS sequence or structural similarity

Genes annotated directly (1):
- ccs: enables, ISS; IBA

GO term: superoxide dismutase copper chaperone activity
A copper chaperone activity that specifically delivers copper to the Cu-Zn superoxide dismutase, to activate superoxide dismutase activity.
Identifier: GO:0016532
Synonyms: superoxide dismutase copper carrier activity
Parent terms: is a copper chaperone activity
